Ileitis
Homo sapiens, Harmonizome dataset DisGeNET Gene-Disease Associations

An inflammatory bowel disease characterized by inflammation located_in ileum, has_symptom diarrhea, has_symptom abdominal pain, often in the right lower quadrant, has_symptom weight loss. (Human Disease Ontology, DOID_0060189)

Link: https://www.disgenet.org/browser/0/1/0/C0020877
Set type: disease
Association: gene-disease associations curated from genetic association studies
Measurement: genetic association by data aggregation from genome-wide association and other genetic association studies

Genes (43):
- SLC10A2 (solute carrier family 10 member 2)
- TLR5 (toll like receptor 5)
- ITGB7 (integrin subunit beta 7)
- SLC15A1 (solute carrier family 15 member 1)
- DPYD (dihydropyrimidine dehydrogenase)
- TNFRSF25 (TNF receptor superfamily member 25)
- MPO (myeloperoxidase)
- CASP8 (caspase 8)
- TLR2 (toll like receptor 2)
- IL1A (interleukin 1 alpha)
- NOD2 (nucleotide binding oligomerization domain containing 2)
- IL33 (interleukin 33)
- CSF2 (colony stimulating factor 2)
- TNF (tumor necrosis factor)
- FABP2 (fatty acid binding protein 2)
- CDAN1 (codanin 1)
- CCL2 (C-C motif chemokine ligand 2)
- TNFSF15 (TNF superfamily member 15)
- IL23A (interleukin 23 subunit alpha)
- GPX1 (glutathione peroxidase 1)
- IL15 (interleukin 15)
- ITGAM (integrin subunit alpha M)
- IL17A (interleukin 17A)
- DUOX2 (dual oxidase 2)
- BATF2 (basic leucine zipper ATF-like transcription factor 2)
- CCR7 (C-C motif chemokine receptor 7)
- IL22 (interleukin 22)
- ABCB1 (ATP binding cassette subfamily B member 1)
- INPP5D (inositol polyphosphate-5-phosphatase D)
- CR1 (complement C3b/C4b receptor 1 (Knops blood group))
- LCN2 (lipocalin 2)
- ATG16L1 (autophagy related 16 like 1)
- ERN1 (endoplasmic reticulum to nucleus signaling 1)
- VPS52 (VPS52 subunit of GARP complex)
- SELENOS (selenoprotein S)
- IGF1 (insulin like growth factor 1)
- LYZ (lysozyme)
- TBC1D9 (TBC1 domain family member 9)
- IL10 (interleukin 10)
- GPX2 (glutathione peroxidase 2)
- CRP (C-reactive protein)
- TMEM201 (transmembrane protein 201)
- TLR4 (toll like receptor 4)
